Organism: Homo sapiens
Source: miEAA, miRPathDB GO Biological process mature

microRNAs (19):
hsa-miR-101-3p, hsa-miR-107, hsa-miR-144-3p, hsa-miR-155-5p, hsa-miR-181b-5p, hsa-miR-200b-3p, hsa-miR-203a-3p, hsa-miR-204-5p, hsa-miR-205-5p, hsa-miR-221-3p, hsa-miR-222-3p, hsa-miR-223-3p, hsa-miR-34a-5p, hsa-miR-34b-5p, hsa-miR-34c-5p, hsa-miR-376a-5p, hsa-miR-452-5p, hsa-miR-582-5p, hsa-miR-9-5p

microRNA set: regulation of glial cell proliferation
